Organism: Rattus norvegicus
Source: Rat Genome Database disease ontology annotations
Evidence codes: IEP expression pattern; IMP mutant phenotype; ISO sequence orthology

Genes annotated directly (28):
- Rhcg (Rh family, C glycoprotein): IEP PMID:21753075
- Scn4a (sodium voltage-gated channel alpha subunit 4): ISO from ClinVar PMID:25741868
- Ins2 (insulin 2): ISO from CTD PMID:496411
- Atp12a (ATPase H+/K+ transporting non-gastric alpha2 subunit): IEP PMID:9729517
- Slc12a1 (solute carrier family 12 member 1): ISO from ClinVar PMID:25741868
- Clcn2 (chloride voltage-gated channel 2): ISO from ClinVar PMID:25741868
- Hmbs (hydroxymethylbilane synthase): ISO from ClinVar PMID:11013452
- Agt (angiotensinogen): ISO from CTD PMID:7182184
- Adrb2 (adrenoceptor beta 2): ISO from CTD PMID:17292646
- Cldn10 (claudin 10): ISO from ClinVar PMID:25741868
- Cftr (CF transmembrane conductance regulator): ISO from ClinVar PMID:1284541
- Akr1b1 (aldo-keto reductase family 1 member B1): IEP PMID:17409277
- Kcnj1 (potassium inwardly-rectifying channel, subfamily J, member 1): ISO from ClinVar PMID:10611379
- Nppb (natriuretic peptide B): ISO from CTD PMID:20339970
- Slc4a1 (solute carrier family 4 member 1 (Diego blood group)): ISO from ClinVar PMID:25741868
- Gatm (glycine amidinotransferase): ISO from ClinVar PMID:25741868
- Slc26a3 (solute carrier family 26 member 3): ISO from ClinVar PMID:16199547
- Pomc (proopiomelanocortin): ISO from CTD PMID:10100081
- Kcnj16 (potassium inwardly-rectifying channel, subfamily J, member 16): IMP PMID:28931751; ISO from ClinVar PMID:25741868
- Nf1 (neurofibromin 1): ISO from ClinVar PMID:11292340
- Clcn5 (Cl-/H+ antiporter 5): ISO from ClinVar
- Gck (glucokinase): ISO from ClinVar PMID:19884385
- Insr (insulin receptor): ISO from ClinVar PMID:25741868
- Nr3c1 (nuclear receptor subfamily 3, group C, member 1): ISO from CTD PMID:11932321
- Kcnj16<em1Mcwi>: IMP PMID:28931751
- Sst (somatostatin): ISO from CTD PMID:2563217
- Slc12a3 (solute carrier family 12 member 3): ISO from ClinVar PMID:12112667
- Egfr (epidermal growth factor receptor): ISO from ClinVar PMID:25741868

Disease: hypokalemia
Abnormally low potassium concentration in the blood. It may result from potassium loss by renal secretion or by the gastrointestinal route, as by vomiting or diarrhea. It may be manifested clinically by neuromuscular disorders ranging from weakness to paralysis, by electrocardiographic abnormalities (depression of the T wave and elevation of the U wave), by renal disease, and by gastrointestinal disorders. (Dorland, 27th ed)
Identifier: DOID:4500
Synonyms: hypokalemias; hypopotassemia; hypopotassemias; potassium deficiency disorder
Parent terms: is a mineral metabolism disease; is a Water-Electrolyte Imbalance
Child terms with annotated genes: Familial Hypokalemia (1)
